# racemase and epimerase activity

Organism: Escherichia coli K-12
Source: Gene Ontology annotations
Aspect: molecular function
Evidence codes: IBA biological aspect of ancestor; IEA electronic annotation

Catalysis of a reaction that alters the configuration of one or more chiral centers in a molecule.

Genes annotated directly (2):
- fucU (L-fucose mutarotase): enables, IEA
- ycjG (L-Ala-D/L-Glu epimerase): enables, IBA; IEA

Further genes annotated to more specific terms (34):
- alr (alanine racemase 1)
- alsE (D-allulose-6-phosphate 3-epimerase)
- araD (L-ribulose-5-phosphate 4-epimerase AraD)
- aroM (protein AroM)
- caiD (crotonobetainyl-CoA hydratase)
- dadX (alanine racemase 2)
- dapF (diaminopimelate epimerase)
- fadB (multifunctional enoyl-CoA hydratase, 3-hydroxyacyl-CoA epimerase, Delta(3)-cis- Delta(2)-trans-enoyl-CoA isomerase, L-3-hydroxyacyl-CoA dehydrogenase)
- fadJ (multifunctional 3-hydroxyacyl-CoA dehydrogenase/3-hydroxyacyl-CoA epimerase/enoyl-CoA hydratase FadJ)
- folX (dihydroneopterin triphosphate 2'-epimerase)
- frlC (fructoselysine 3-epimerase)
- galE (UDP-glucose 4-epimerase)
- galM (galactose-1-epimerase)
- metC (cystathionine beta-lyase/L-cysteine desulfhydrase/alanine racemase)
- murI (glutamate racemase)
- nanE (putative N-acetylmannosamine-6-phosphate 2-epimerase)
- nanM (N-acetylneuraminate mutarotase)
- nanQ (N-acetylneuraminate anomerase)
- nnr (NAD(P)HX epimerase/NAD(P)HX dehydratase)
- rfaD (ADP-L-glycero-D-mannoheptose 6-epimerase)
- rfbC (dTDP-4-dehydrorhamnose 3,5-epimerase)
- rhaM (L-rhamnose mutarotase)
- rpe (ribulose-phosphate 3-epimerase)
- sgbE (L-ribulose-5-phosphate 4-epimerase SgbE)
- sgbU (putative L-xylulose 5-phosphate 3-epimerase)
- sgcE (putative epimerase SgcE)
- ulaE (L-ribulose-5-phosphate 3-epimerase UlaE)
- ulaF (L-ribulose-5-phosphate 4-epimerase UlaF)
- wecB (UDP-N-acetylglucosamine 2-epimerase)
- ycjR (3-dehydro-D-guloside 4-epimerase)
- yeaD (putative aldose 1-epimerase YeaD)
- ygeA (amino acid racemase YgeA)
- yihR (putative sulfoquinovose mutarotase YihR)
- yphB (putative aldose 1-epimerase YphB)

Identifier: GO:0016854
Parent terms: is a isomerase activity
Child terms with annotated genes: dihydroneopterin triphosphate 2'-epimerase activity (1); racemase and epimerase activity, acting on amino acids and derivatives (8); racemase and epimerase activity, acting on hydroxy acids and derivatives (3); racemase and epimerase activity, acting on carbohydrates and derivatives (23); NAD(P)HX epimerase activity (1)
